Organism: Homo sapiens
Source: Harmonizome dataset GeneSigDB Published Gene Signatures
Set type: PubMedID
Association: gene-PubMedID associations by PubMedID of publication reporting gene signature
Measurement: association by data aggregation

Genes (21):
ADAMTS3, BCAM, BMPER, CXXC4, DSC2, DSG2, FGFR2, GABBR2, HOXB2, HOXD1, ID4, ITGA8, ITPR1, NLK, NOTCH2, PAX8, POU2AF1, S100A13, SMAD7, STAT4, WT1

Gene list: 19137020-SuppTable2b
Study: PMID:19137020
Link: http://genesigdb.org/genesigdb/signaturedetail.jsp?signatureId=19137020-SuppTable2b
